Organism: Drosophila melanogaster
Source: FlyEnrichr library GO Biological Process GeneRIF Predicted zscore
Set type: genes predicted for the term from their co-expression with genes already linked to it

Genes (89):
AP-2alpha, Asx, ato, Axn, B-H1, B-H2, bab2, boss, bs, Ca-alpha1D, cac, Cad99C, Cadps, Calx, CanA1, chn, Cirl, cno, crb, csw, Dab, dac, DCTN1-p150, DMAP1, dnr1,
DopEcR, Dscam2, ed, EndoA, ey, eya, Fife, flfl, ftz-f1, GluClalpha, gogo, gukh, hbs, hiw, hppy, hth, Khc-73, lap, LIMK1, Mhcl, Mmp2, Mob2, na, NaCP60E, Nmdar1,
nompC, oc, oxt, pan, pasha, Pi4KIIIalpha, Piezo, pk, psq, pyd, qvr, ras, Rbp, rg, RhoGAP100F, rn, rst, rtp, sca, sdk, sdt, Sema2b, Sh, siz, sli,
slo, so, Spt5, stan, su(Hw), syd, tay, ths, toy, tutl, unc79, unc80, Vav, wnd

Gene set: pigment metabolic process (GO:0042440)
